# autosome (GO:0030849)

Organism: Mus musculus
Source: miEAA, GO Annotations indirect mature

microRNAs (1):
mmu-miR-124-3p
